Organism: Homo sapiens
Source: Probes & Drugs

Targets (6):
- ALDH1A1 (aldehyde dehydrogenase 1 family member A1): biochemical pActivity 4.35
- ALOX12 (arachidonate 12-lipoxygenase, 12S type): biochemical pActivity 5.45
- CAWG_05553: cellular pActivity 5.02
- FBXO3 (F-box protein 3): biochemical pActivity 4.35
- KDM4E (lysine demethylase 4E): biochemical pActivity 4.45
- LMNA (lamin A/C): biochemical pActivity 4.75

Compound: PD231390
